# Intermittent hydrarthrosis

Organism: Homo sapiens
Source: Orphanet rare diseases and associated genes

A rare rheumatologic disease characterized by recurrent self-remitting episodes of acute monoarticular arthritis, often with a fixed periodicity, typically affecting the knee or another large joint, which develops an effusion over 12 to 24 hours with only mild to moderate pain and minimal signs of inflammation. Attacks last three to five days and may parallel menses in females. Systemic symptoms are absent, and no joint damage occurs.

Associated genes (2):
- MEFV (MEFV innate immunity regulator, pyrin): candidate gene tested, (not yet assessed) PMID:16802374
- TNFRSF1A (TNF receptor superfamily member 1A): candidate gene tested, (not yet assessed) PMID:22887853

Identifier: ORPHA:329967
Parent terms: is a Rare genetic systemic or rheumatologic disease; is a Rare rheumatologic disease; is a Rare pediatric rheumatologic disease
